Organism: Homo sapiens
Source: TransmiR v3, ChIP-seq

Level 1: binding at a predicted promoter (94):
- hsa-let-7a-2
- hsa-mir-100
- hsa-mir-101-1
- hsa-mir-10395
- hsa-mir-10526
- hsa-mir-107
- hsa-mir-12136
- hsa-mir-1225
- hsa-mir-124-3
- hsa-mir-1244-3
- hsa-mir-1249
- hsa-mir-125b-1
- hsa-mir-1284
- hsa-mir-1285-2
- hsa-mir-1289-1
- hsa-mir-1296
- hsa-mir-1302-10
- hsa-mir-1302-3
- hsa-mir-191
- hsa-mir-196a-1
- hsa-mir-2355
- hsa-mir-2467
- hsa-mir-29b-2
- hsa-mir-29c
- hsa-mir-30b
- hsa-mir-30d
- hsa-mir-3159
- hsa-mir-3160-1
- hsa-mir-3163
- hsa-mir-3177
- hsa-mir-3179-1
- hsa-mir-3179-2
- hsa-mir-3179-3
- hsa-mir-3180-5
- hsa-mir-339
- hsa-mir-345
- hsa-mir-3657
- hsa-mir-3664
- hsa-mir-3671
- hsa-mir-3680-2
- hsa-mir-3684
- hsa-mir-371a
- hsa-mir-372
- hsa-mir-373
- hsa-mir-3941
- hsa-mir-425
- hsa-mir-4258
- hsa-mir-4440
- hsa-mir-4441
- hsa-mir-4450
- hsa-mir-4516
- hsa-mir-4645
- hsa-mir-4666a
- hsa-mir-4678
- hsa-mir-4703
- hsa-mir-4722
- hsa-mir-4726
- hsa-mir-4728
- hsa-mir-4746
- hsa-mir-4793
- hsa-mir-484
- hsa-mir-5093
- hsa-mir-5188
- hsa-mir-5192
- hsa-mir-548ah
- hsa-mir-548v
- hsa-mir-548z
- hsa-mir-5689
- hsa-mir-5696
- hsa-mir-5708
- hsa-mir-590
- hsa-mir-606
- hsa-mir-6073
- hsa-mir-615
- hsa-mir-621
- hsa-mir-624
- hsa-mir-629
- hsa-mir-6511b-1
- hsa-mir-6512
- hsa-mir-6513
- hsa-mir-659
- hsa-mir-6737
- hsa-mir-6762
- hsa-mir-6772
- hsa-mir-6775
- hsa-mir-6782
- hsa-mir-6785
- hsa-mir-6792
- hsa-mir-6833
- hsa-mir-6859-2
- hsa-mir-6867
- hsa-mir-7-3
- hsa-mir-7108
- hsa-mir-8085

Level 2: binding at a promoter supported by high-throughput data (55):
- hsa-mir-15b
- hsa-mir-581
- hsa-mir-658
- hsa-mir-4300
- hsa-mir-6890
- hsa-mir-6866
- hsa-mir-3150a
- hsa-mir-4435-1
- hsa-mir-4721
- hsa-mir-3607
- hsa-mir-17
- hsa-mir-454
- hsa-mir-636
- hsa-mir-4434
- hsa-mir-6859-3
- hsa-mir-4448
- hsa-mir-5000
- hsa-mir-644a
- hsa-mir-5001
- hsa-mir-6506
- hsa-mir-1278
- hsa-mir-3193
- hsa-mir-4786
- hsa-mir-6840
- hsa-mir-6780b
- hsa-mir-3691
- hsa-mir-18a
- hsa-mir-5187
- hsa-mir-3175
- hsa-mir-4727
- hsa-mir-6721
- hsa-mir-6742
- hsa-mir-378j
- hsa-mir-4459
- hsa-mir-6758
- hsa-mir-5009
- hsa-mir-301a
- hsa-mir-16-2
- hsa-mir-5706
- hsa-mir-6825
- hsa-mir-548e
- hsa-mir-6832
- hsa-mir-4435-2
- hsa-mir-92a-1
- hsa-mir-589
- hsa-mir-19b-1
- hsa-mir-20a
- hsa-mir-19a
- hsa-mir-7976
- hsa-mir-5094
- hsa-mir-3935
- hsa-mir-3115
- hsa-mir-613
- hsa-mir-1254-1
- hsa-mir-548b

Transcription factor: ZNF362 (zinc finger protein 362)
